Organism: Homo sapiens
Source: DSigDB
Evidence: ChEMBL activity

Targets (1):
- TSHR (thyroid stimulating hormone receptor): Potency 31622.8 nM

Compound: CHEMBL1555103
